Transcription factor: ZNF497 (zinc finger protein 497)
Species: Homo sapiens
Database: ChEA3 tissue library, heart
Content: genes co-expressed with the factor in samples of this tissue

Co-expressed genes (300):
XXYLT1, P3H4, PANX2, MAGED1, APBA2, ZNF425, CLBA1, UNC5B, OTUB2, SLC26A11, ZNF837, MINPP1, B3GALT6, SCARF2, SIGMAR1, LRRC56, DBN1, SQLE, NCS1, TBL2, PLPP6, FSCN2, TEX22, PLXNB2, ABL1,
SLC25A1, PHF23, FBXW9, LRRC41, RBM15B, PRDX4, PPIB, PCNX3, KDELR1, FKBP10, TRAF3, IFT140, SCAMP4, PIERCE1, RPN2, TRPC4AP, PTPRF, GPX8, SNX32, TSPAN5, OSTC, DDOST, PYCR1, CANT1, SLC16A3,
CUL7, PGLS, FBXO17, CYTH2, PIK3R2, TOMM34, CFL1, SCRN1, CCDC24, ALDH18A1, RPN1, SUFU, GPR108, MPZL1, ZNF324, STK36, RAB8A, ATP13A1, PDIA3, SEC13, DCTD, EXOC7, POGLUT2, YKT6, LDOC1,
FZD2, ARFIP2, STT3A, CLPTM1L, TLCD3A, DZIP1, CEP170B, APMAP, MAPK7, MEIS3, PLIN3, FAM32A, FAM53A, CDK5, TM9SF4, YARS1, SURF4, FADS2, ERCC2, TMEM132A, ERGIC3, SND1, LRRC42, PTK7, CFAP119,
RAB36, RRBP1, PDIA6, C6orf120, NT5C3B, MAGED4B, GLMP, TM9SF1, ACLY, ACTN4, RNPEP, TOR1A, SERPINH1, TSSK6, DACT1, P4HB, MOGS, TCTN3, SLC22A23, TTC8, PCDHA3, PYCR3, CACNB3, TBC1D9B, SEPTIN9,
USP22, MSMO1, ATP13A2, TM6SF2, LLGL1, TRAF7, PLXNA1, MARVELD1, ALG1, TMED9, C17orf100, PXDN, GGN, YDJC, SLC38A10, RNF224, SLC66A1, TMED3, SLC35H1, ARF3, TGFB2, CD276, PANO1, WHRN, GANAB,
SSR2, RIC8A, ZNF512B, FBXL12, HDLBP, TPST1, AP2A1, ARMC9, ARHGAP39, FASN, CALR, DGKQ, SRC, SEMA4F, DDR1, TMEM9, CEP164, MAN1B1, LMAN2, NAGLU, DLG5, DDB1, DEAF1, PFKL, EXT2,
FOXO3B, TPGS2, SPHK2, SLC34A3, RTL10, NISCH, SLC31A1, PCDHB2, UBE2Z, ALG2, IDH1, KIF3B, PLOD1, SLC36A1, VAT1, CHD3, PIGG, TIGD2, RETREG2, DOLK, ARF4, SLC39A7, ATP8B2, CLSTN1, BOK,
SEZ6L2, RAB34, AP2S1, CLIP3, CNP, COL13A1, SLIT3, TMSB10, PAWR, FBXO10, PRAF2, EDEM2, NECTIN2, XPO6, SEC31A, PLD3, MRC2, LPIN2, SLC39A6, ANXA6, LRRC59, PLXNA3, PRMT6, KCTD5, SLC2A10,
WNT5B, CARMIL1, KIRREL1, AP5Z1, TULP3, SEC61A1, EIF4EBP1, ENTREP3, TADA3, NRSN2, YIPF5, TMEM181, COLGALT1, DHCR7, SLC37A3, LBHD1, PFN1, PIGO, AP2A2, TBCC, ZNF815P, BUD31, RNF216P1, IKBIP, SGSH,
HSF2BP, MAGED2, DAP, CENPS, COPB2, ZNF503, LSS, ZDHHC12, UBA1, SDC3, FANK1, LRRC46, TTYH3, KYAT3, ZDHHC16, AGRN, SDC1, MYO1D, FNDC4, GBA1LP, CITED2, FAM171A1, MYL5, IGF2BP2, USP35,
SCARB1, ENTPD7, NEK6, MMP14, CTDP1, PCDHA6, VASN, CKAP4, NUDT5, CPLANE2, PNMA8B, IFT52, TOB2P1, SLC52A2, FGD1, DDX31, FTSJ1, C14orf132, CBX8, SEC24D, EFNA4, RAVER1, GALNT2, TP53RK, SARDH
